proximal renal tubular acidosis
Mus musculus, Rat Genome Database disease ontology annotations

A renal tubular transport disease characterized by an inability of the distal tubule to generate a sufficiently large hydrogen ion gradient between blood and tubular fluid.

Identifier: DOID:0061165
Synonyms: proximal type RTA; renal tubular acidosis II; type II renal tubular acidosis
Parent terms: is a renal tubular acidosis
Child terms with annotated genes: autosomal recessive proximal renal tubular acidosis (2); proximal renal tubular acidosis-ocular anomaly syndrome (1)
Evidence codes: IAGP association of genotype and phenotype; ISO sequence orthology

Genes annotated directly (3):
- Fbn1 (fibrillin 1): ISO from ClinVar PMID:25741868
- Kcnj10 (potassium inwardly-rectifying channel, subfamily J, member 10): ISO from ClinVar PMID:24378235
- Slc4a4 (solute carrier family 4 (anion exchanger), member 4): IAGP from MouseDO

Further genes annotated to more specific terms (1):
Slc44a4
